Organism: Homo sapiens
Source: miEAA, miRBase Seed family mature

microRNAs (1):
- hsa-miR-6798-3p

microRNA set: UACCCCC
